# DG(20:2(11Z,14Z)/20:2(11Z,14Z)/0:0)

Organism: Homo sapiens
Source: Harmonizome dataset HMDB Metabolites of Enzymes
Set type: metabolite
Association: protein-metabolite associations by manual literature curation
Measurement: association by literature curation

Genes (120):
AGK, AKAP13, ARAF, ARHGAP29, ARHGAP45, ARHGEF2, ARHGEF28, AWAT1, AWAT2, BRAF, CDC42BPA, CDC42BPB, CDC42BPG, CDIPT, CDS1, CDS2, CEL, CHN1, CHN2, CHPT1, CIT, DAGLA, DAGLB, DEF8, DGAT1,
DGAT2, DGAT2L6, DGKA, DGKB, DGKD, DGKE, DGKG, DGKH, DGKI, DGKK, DGKQ, DGKZ, GAL3ST1, GMIP, KSR1, KSR2, LIPC, LIPE, LIPF, LIPG, LPL, MOGAT1, MOGAT2, MOGAT3, MYO9A,
MYO9B, PCYT1A, PDZD8, PGS1, PITPNM1, PLCB1, PLCB2, PLCB3, PLCB4, PLCD1, PLCD3, PLCD4, PLCE1, PLCG1, PLCG2, PLCH1, PLCH2, PLCZ1, PLEKHM1, PLEKHM1P1, PLEKHM3, PLPP1, PLPP2, PLPP3, PNLIP,
PNLIPRP1, PNLIPRP2, PNLIPRP3, PNPLA2, PNPLA3, PNPLA4, PRKCA, PRKCB, PRKCD, PRKCE, PRKCG, PRKCH, PRKCI, PRKCQ, PRKCZ, PRKD1, PRKD2, PRKD3, RACGAP1, RAF1, RAPGEF2, RASGRP1, RASGRP2, RASGRP3, RASGRP4,
RASSF1, RASSF5, ROCK1, ROCK2, SGMS1, SGMS2, SNTG1, STAC, STAC2, STAC3, TNS2, TRPC3, TRPC6, TRPC7, UNC13A, UNC13B, UNC13C, VAV1, VAV2, VAV3

Link: http://www.hmdb.ca/metabolites/HMDB07428
